EP300 (EP300 lysine acetyltransferase)
Homo sapiens, TFLink, small-scale evidence

Targets (58):
- LAMA3 (laminin subunit alpha 3): chromatin immunoprecipitation assay, inferred by curator [GTRD, ReMap, TRRUST]; PMID 29126285, 29087512, 10713141, 27924024
- MYC (MYC proto-oncogene, bHLH transcription factor): chromatin immunoprecipitation assay, inferred by curator [GTRD, ReMap, TRRUST]; PMID 19279113, 29087512, 29126285, 27924024
- EPO (erythropoietin): chromatin immunoprecipitation assay, inferred by curator [GTRD, ReMap, TRRUST]; PMID 29087512, 29126285, 27924024, 20368990
- KLK3 (kallikrein related peptidase 3): inferred by curator [TRRUST]; PMID 29087512, 23884959
- TP73 (tumor protein p73): chromatin immunoprecipitation assay, inferred by curator [GTRD, ReMap, TRRUST]; PMID 11115495, 29087512, 29126285, 27924024
- ABCB1 (ATP binding cassette subfamily B member 1): chromatin immunoprecipitation assay, inferred by curator [GTRD, TRRUST]; PMID 22154511, 29087512, 27924024
- NR1H4 (nuclear receptor subfamily 1 group H member 4): chromatin immunoprecipitation assay, inferred by curator [GTRD, ReMap, TRRUST]; PMID 18842595, 29087512, 29126285, 27924024
- RAD51 (RAD51 recombinase): chromatin immunoprecipitation assay, inferred by curator [GTRD, ReMap, TRRUST]; PMID 23285190, 29087512, 29126285, 27924024
- GFAP (glial fibrillary acidic protein): chromatin immunoprecipitation assay, inferred by curator [GTRD, ReMap, TRRUST]; PMID 29126285, 29087512, 20414733, 27924024
- PARP1 (poly(ADP-ribose) polymerase 1): chromatin immunoprecipitation assay, inferred by curator [GTRD, ReMap, TRRUST]; PMID 27924024, 29087512, 29126285, 17065349
- COL1A2 (collagen type I alpha 2 chain): chromatin immunoprecipitation assay, inferred by curator [GTRD, ReMap, TRRUST]; PMID 29087512, 24058639, 29126285, 27924024
- CREBBP (CREB binding lysine acetyltransferase): chromatin immunoprecipitation assay, inferred by curator [GTRD, ReMap, TRRUST]; PMID 9651310, 29087512, 29126285, 27924024
- TBXAS1 (thromboxane A synthase 1): chromatin immunoprecipitation assay, inferred by curator [GTRD, ReMap, TRRUST]; PMID 29087512, 29126285, 27924024, 14565864
- IL6 (interleukin 6): chromatin immunoprecipitation assay, inferred by curator [GTRD, TRRUST]; PMID 19966855, 29087512, 27924024
- RELA (RELA proto-oncogene, NF-kB subunit): chromatin immunoprecipitation assay, inferred by curator [GTRD, ReMap, TRRUST]; PMID 29087512, 29126285, 27924024, 21146504
- IGF1 (insulin like growth factor 1): chromatin immunoprecipitation assay, inferred by curator [GTRD, ReMap, TRRUST]; PMID 29087512, 18281476, 29126285, 27924024
- BIRC5 (baculoviral IAP repeat containing 5): chromatin immunoprecipitation assay, inferred by curator [GTRD, ReMap, TRRUST]; PMID 19102934, 29087512, 29126285, 27924024
- ERBB2 (erb-b2 receptor tyrosine kinase 2): chromatin immunoprecipitation assay, inferred by curator [GTRD, ReMap, TRRUST]; PMID 29087512, 29126285, 27924024, 9045619
- DNMT1 (DNA methyltransferase 1): chromatin immunoprecipitation assay, inferred by curator [GTRD, ReMap, TRRUST]; PMID 27924024, 29087512, 29126285, 19275888
- CDKN1A (cyclin dependent kinase inhibitor 1A): chromatin immunoprecipitation assay, inferred by curator [GTRD, ReMap, TRRUST]; PMID 29126285, 21858218, 21245169, 27924024, 29087512, 22000024
- ALOX15 (arachidonate 15-lipoxygenase): chromatin immunoprecipitation assay, inferred by curator [GTRD, ReMap, TRRUST]; PMID 29087512, 29126285, 27924024, 12517954
- CYBB (cytochrome b-245 beta chain): chromatin immunoprecipitation assay, inferred by curator [GTRD, TRRUST]; PMID 27924024, 29087512, 14605447
- IGFBP3 (insulin like growth factor binding protein 3): chromatin immunoprecipitation assay, inferred by curator [GTRD, ReMap, TRRUST]; PMID 12200149, 29087512, 29126285, 27924024
- YY1 (YY1 transcription factor): chromatin immunoprecipitation assay, inferred by curator [GTRD, ReMap, TRRUST]; PMID 29087512, 11486036, 29126285, 27924024
- MDM2 (MDM2 proto-oncogene): chromatin immunoprecipitation assay, inferred by curator [GTRD, ReMap, TRRUST]; PMID 27924024, 29087512, 29126285, 11591713
- EPX (eosinophil peroxidase): chromatin immunoprecipitation assay, inferred by curator [GTRD, TRRUST]; PMID 29087512, 27924024, 20368990
- CA9 (carbonic anhydrase 9): chromatin immunoprecipitation assay, inferred by curator [GTRD, ReMap, TRRUST]; PMID 27924024, 29087512, 29126285, 16270297
- MMP9 (matrix metallopeptidase 9): chromatin immunoprecipitation assay, inferred by curator [GTRD, ReMap, TRRUST]; PMID 18985009, 29087512, 29126285, 27924024
- CDKN2B (cyclin dependent kinase inhibitor 2B): chromatin immunoprecipitation assay, inferred by curator [GTRD, ReMap, TRRUST]; PMID 29126285, 27924024, 29087512, 22000024, 19419955
- VEGFA (vascular endothelial growth factor A): chromatin immunoprecipitation assay, inferred by curator [GTRD, ReMap, TRRUST]; PMID 22789427, 29087512, 29126285, 27924024
- CCNE1 (cyclin E1): chromatin immunoprecipitation assay, inferred by curator [GTRD, ReMap, TRRUST]; PMID 29087512, 29126285, 27924024, 12414652
- CCND1 (cyclin D1): chromatin immunoprecipitation assay, inferred by curator [GTRD, ReMap, TRRUST]; PMID 20101207, 29087512, 29126285, 27924024
- KRT16 (keratin 16): chromatin immunoprecipitation assay, inferred by curator [GTRD, TRRUST]; PMID 16214953, 29087512, 27924024, 12954631
- EZH2 (enhancer of zeste 2 polycomb repressive complex 2 subunit): chromatin immunoprecipitation assay, inferred by curator [GTRD, ReMap, TRRUST]; PMID 29126285, 29087512, 25088689, 27924024
- TRIM22 (tripartite motif containing 22): chromatin immunoprecipitation assay, inferred by curator [GTRD, TRRUST]; PMID 29087512, 27924024, 23670564
- THBD (thrombomodulin): chromatin immunoprecipitation assay, inferred by curator [GTRD, ReMap, TRRUST]; PMID 29087512, 15677570, 29126285, 27924024
- IFNG (interferon gamma): chromatin immunoprecipitation assay, inferred by curator [GTRD, TRRUST]; PMID 12836278, 29087512, 27924024
- VCAM1 (vascular cell adhesion molecule 1): chromatin immunoprecipitation assay, inferred by curator [GTRD, TRRUST]; PMID 29087512, 27924024, 19281832
- ZEB1 (zinc finger E-box binding homeobox 1): chromatin immunoprecipitation assay, inferred by curator [GTRD, ReMap, TRRUST]; PMID 16804902, 29087512, 29126285, 27924024
- SLC9A2 (solute carrier family 9 member A2): chromatin immunoprecipitation assay, inferred by curator [GTRD, ReMap, TRRUST]; PMID 27924024, 29087512, 29126285, 11254504
- WT1 (WT1 transcription factor): chromatin immunoprecipitation assay, inferred by curator [GTRD, ReMap, TRRUST]; PMID 15752709, 29126285, 27924024, 18064385, 29087512
- HINFP (histone H4 transcription factor): chromatin immunoprecipitation assay, inferred by curator [GTRD, ReMap, TRRUST]; PMID 29087512, 17826007, 29126285, 27924024
- BRCA1 (BRCA1 DNA repair associated): chromatin immunoprecipitation assay, inferred by curator [GTRD, ReMap, TRRUST]; PMID 29126285, 23285190, 23353771, 27924024, 29087512
- EIF2AK1 (eukaryotic translation initiation factor 2 alpha kinase 1): chromatin immunoprecipitation assay, inferred by curator [GTRD, ReMap, TRRUST]; PMID 19133234, 29087512, 29126285, 27924024
- PTGS2 (prostaglandin-endoperoxide synthase 2): chromatin immunoprecipitation assay, inferred by curator [GTRD, ReMap, TRRUST]; PMID 12057991, 29126285, 17395887, 17237818, 12471036, 27924024 and 1 more
- CXCL8 (C-X-C motif chemokine ligand 8): chromatin immunoprecipitation assay, inferred by curator [GTRD, ReMap, TRRUST]; PMID 19966855, 29087512, 29126285, 27924024
- KLKB1 (kallikrein B1): chromatin immunoprecipitation assay, inferred by curator [GTRD, TRRUST]; PMID 29087512, 27924024, 23884959
- PCNA (proliferating cell nuclear antigen): chromatin immunoprecipitation assay, inferred by curator [GTRD, ReMap, TRRUST]; PMID 27924024, 29087512, 29126285, 10618724
- CRABP1 (cellular retinoic acid binding protein 1): chromatin immunoprecipitation assay, inferred by curator [GTRD, ReMap, TRRUST]; PMID 29087512, 29126285, 27924024, 18000064
- NR0B2 (nuclear receptor subfamily 0 group B member 2): chromatin immunoprecipitation assay, inferred by curator [GTRD, ReMap, TRRUST]; PMID 18842595, 29087512, 29126285, 27924024
- CCNB2 (cyclin B2): chromatin immunoprecipitation assay, inferred by curator [GTRD, ReMap, TRRUST]; PMID 29087512, 29126285, 27924024, 12482752
- S100A4 (S100 calcium binding protein A4): chromatin immunoprecipitation assay, inferred by curator [GTRD, TRRUST]; PMID 17143014, 29087512, 27924024
- MGMT (O-6-methylguanine-DNA methyltransferase): chromatin immunoprecipitation assay, inferred by curator [GTRD, ReMap, TRRUST]; PMID 29126285, 29087512, 22675172, 27924024
- CYP1B1 (cytochrome P450 family 1 subfamily B member 1): chromatin immunoprecipitation assay, inferred by curator [GTRD, ReMap, TRRUST]; PMID 29087512, 20631054, 29126285, 27924024
- RS1 (retinoschisin 1): inferred by curator [TRRUST]; PMID 18927113, 29087512
- NFKB1 (nuclear factor kappa B subunit 1): chromatin immunoprecipitation assay, inferred by curator [GTRD, ReMap, TRRUST]; PMID 27924024, 29087512, 29126285, 9560267
- IL5 (interleukin 5): chromatin immunoprecipitation assay, inferred by curator [GTRD, ReMap, TRRUST]; PMID 29087512, 29126285, 27924024, 16922677
- IL12B (interleukin 12B): chromatin immunoprecipitation assay, inferred by curator [GTRD, ReMap, TRRUST]; PMID 29126285, 29087512, 15482860, 27924024
